organic cyclic compound metabolic process
Mus musculus, miEAA, miRPathDB GO Biological process mature

microRNAs (10):
mmu-miR-7085-3p, mmu-miR-713, mmu-miR-186-5p, mmu-miR-532-5p, mmu-miR-100-3p, mmu-miR-369-5p, mmu-miR-206-3p, mmu-miR-450a-5p, mmu-miR-3080-3p, mmu-miR-1932
